Organism: Homo sapiens
Source: miEAA, miRTarBase mature

microRNAs (94):
hsa-miR-6130, hsa-miR-636, hsa-miR-4691-5p, hsa-miR-4261, hsa-miR-512-5p, hsa-miR-6857-3p, hsa-miR-8085, hsa-miR-6883-5p, hsa-miR-4300, hsa-miR-6820-3p, hsa-miR-1910-3p, hsa-miR-663b, hsa-miR-494-3p, hsa-miR-6726-5p, hsa-miR-4439, hsa-miR-1321, hsa-miR-6133, hsa-miR-1200, hsa-miR-6785-5p, hsa-miR-4746-3p, hsa-miR-6722-3p, hsa-miR-6855-3p, hsa-miR-544b, hsa-miR-6834-5p, hsa-miR-4510,
hsa-miR-4763-3p, hsa-miR-3141, hsa-miR-7515, hsa-miR-9500, hsa-miR-595, hsa-miR-4291, hsa-miR-6824-5p, hsa-miR-6827-5p, hsa-miR-3164, hsa-miR-920, hsa-miR-6499-3p, hsa-miR-3064-3p, hsa-miR-644a, hsa-miR-5591-5p, hsa-miR-1207-5p, hsa-miR-6783-5p, hsa-miR-6755-5p, hsa-miR-4688, hsa-miR-4715-3p, hsa-miR-4324, hsa-miR-3619-5p, hsa-miR-6734-5p, hsa-miR-4756-5p, hsa-miR-3118, hsa-miR-4317,
hsa-miR-922, hsa-miR-4739, hsa-miR-6871-5p, hsa-miR-3202, hsa-miR-6127, hsa-miR-4252, hsa-miR-7112-5p, hsa-miR-4513, hsa-miR-214-3p, hsa-miR-1226-5p, hsa-miR-6511a-5p, hsa-miR-6731-5p, hsa-miR-615-5p, hsa-miR-6090, hsa-miR-558, hsa-miR-6721-5p, hsa-miR-6760-5p, hsa-miR-5196-5p, hsa-miR-7108-5p, hsa-miR-3928-3p, hsa-miR-149-3p, hsa-miR-1250-5p, hsa-miR-3126-5p, hsa-miR-1827, hsa-miR-6792-3p,
hsa-miR-6743-5p, hsa-miR-761, hsa-miR-3136-5p, hsa-miR-4302, hsa-miR-134-5p, hsa-miR-1225-3p, hsa-miR-6875-5p, hsa-miR-4747-5p, hsa-miR-6129, hsa-miR-6797-5p, hsa-miR-486-3p, hsa-miR-1249-5p, hsa-miR-4476, hsa-miR-3151-3p, hsa-miR-6876-5p, hsa-miR-4728-5p, hsa-miR-3915, hsa-miR-1909-3p, hsa-miR-4519

microRNA set: ELFN2
